Organism: Sus scrofa
Source: Gene Ontology annotations
Aspect: cellular component
Evidence codes: IBA biological aspect of ancestor; IEA electronic annotation

Genes annotated directly (3):
- HSD17B10 (hydroxysteroid 17-beta dehydrogenase 10): part of, IEA
- TRMT10C: part of, IEA
- PRORP (protein only RNase P catalytic subunit): part of, IBA; IEA

GO term: mitochondrial ribonuclease P complex
A ribonuclease P complex located in the mitochondrion of a eukaryotic cell, where it catalyzes the 5' endonucleolytic cleavage of precursor tRNAs to yield mature tRNAs. The subunit composition of mitochondrial ribonuclease P complexes varies between species. The complex contains a single RNA molecule and a single protein molecule in yeast (PMID:12045094), but comprises three proteins and lacks an RNA component in humans.
Identifier: GO:0030678
Synonyms: mitochondrial RNase P complex
Parent terms: is a ribonuclease P complex; is a mitochondrial protein-containing complex
